Organism: Mus musculus (genes given as human orthologs)
Source: Harmonizome dataset MPO Gene-Phenotype Associations
Set type: phenotype
Association: gene-phenotype associations from phenotyping studies of knockout mice
Measurement: association by various assays depending on phenotype

Genes (158):
ABCA4 ACER1 ACTN4 ALDH16A1 AP3B1 AP3D1 APOE ARHGAP25 ARHGAP35 ASNS ATP8A1 ATP8A2 B4GALNT3 BBS4 BEST1 BLOC1S3 BLOC1S4 BLOC1S5 BLOC1S6 BMP7 C1QTNF5 CASP3 CCL13 CCR2 CDKN1B
CDKN2A CEP290 CFAP36 CFH CHM CLCN2 CLCN7 CLN8 CRB1 CRB2 CRX CSNK2A1 CTNS DCC DCT DPH1 DTNBP1 ECE1 EDNRB EFEMP1 ELOVL4 FAM151B FAS FAT1 FGF10
FOXC1 FOXC2 FUZ GAS1 GNPAT GPNMB GPR143 GSK3A HPS1 HPS3 HPS4 HPS5 HPS6 HS2ST1 KDM4D KDM8 KIT KITLG KXD1 LCA5 LDLR LMO7 LRP5 LYST MAB21L1
MAB21L2 MAP3K1 MED1 MERTK MFRP MITF MRPL10 MSX2 MYO7A NAGLU NCOA6 NDP NF1 NPHP4 OAT OCA2 OTX2 PAX2 PAX6 PDGFB PDGFC PDPK1 PEDS1 PHACTR4 PIAS2
PITX3 PKNOX1 PMEL PRIMPOL PROM1 PRPF3 PRPF31 PRPF8 PRPH2 RAB27A RAB38 RBP1 RETREG3 RHO RPE65 RS1 RTBDN RUNDC1 S1PR2 SAXO6 SECISBP2 SEMA3C SEMA4A SERPINC1 SERPINF1
SETD4 SETMAR SIRT1 SLC24A5 SLC26A4 SLC30A8 SLC35F6 SLC45A2 SLC9A8 SMOC1 SOD2 SPNS2 STRA6 TBC1D32 TCF4 TCF7L1 TFAP2A TIMP3 TLR4 TMC8 TRAPPC6A TSFM TUB TULP1 TYR
TYRP1 UNC119 VLDLR VPS33A VSX2 WHRN XXYLT1 YDJC

Gene list: abnormal extracutaneous pigmentation
anomaly in the coloration of organs and tissues excluding the integument due to changes in the amount, shape, or distribution of cells producing pigment (Mammalian Phenotype Ontology, MP_0009389)
Link: http://www.informatics.jax.org/searches/Phat.cgi?id=MP:0009389
